Organism: Schizosaccharomyces pombe
Source: PomBase single-locus phenotype annotations

Genes whose perturbation gives this phenotype (4):
- zhf1 (ER zinc importer, CDF family, Zhf1): zhf1delta (deletion, Enzyme assay data) PMID:18637840
- zip2 (zinc transporter): zip2delta (deletion, Substance quantification) PMID:18637840
- zip3 (ZIP zinc transporter 1): zip3delta (deletion, Substance quantification) PMID:18637840
- zrt1 (high-affinity Zn(2+) transporter Zrt1): zrt1delta (deletion, Substance quantification) PMID:18637840

Further genes annotated to more specific terms (2):
- cam1 (calmodulin)
- trp663 (TRP-like ion channel protein)

Phenotype: normal cellular calcium level
A cell phenotype observed in the vegetative growth phase of the life cycle in which the amount of calcium ion measured in a cell is normal (i.e. indistinguishable from wild type).
Identifier: FYPO:0001199
Synonyms: normal cellular calcium ion level; normal cellular calcium level during vegetative growth
Parent terms: is a normal level of substance in cell during vegetative growth
Child terms with annotated genes: normal cytosolic calcium level (2)
